Organism: Mus musculus
Source: Alliance of Genome Resources curated wild-type expression
Aspect: anatomical structure

Genes expressed here (10):
- Galnt9 (polypeptide N-acetylgalactosaminyltransferase 9): (TS23, RNA in situ) PMID:21267068
- Lrrtm1 (leucine rich repeat transmembrane neuronal 1): (TS23, RNA in situ) PMID:21267068
- Mical3 (microtubule associated monooxygenase, calponin and LIM domain containing 3): (TS23, RNA in situ) PMID:21267068
- Nell2 (NEL-like 2): (TS23, RNA in situ) PMID:21267068
- Osr1 (odd-skipped related transcription factor 1): (TS23, RNA in situ) PMID:21267068
- Rgcc (regulator of cell cycle): (TS23, RNA in situ) PMID:21267068
- Sgk1 (serum/glucocorticoid regulated kinase 1): (TS23, RNA in situ) PMID:21267068
- Sostdc1 (sclerostin domain containing 1): (TS23, RNA in situ) PMID:21267068
- Stambpl1 (STAM binding protein like 1): (TS23, RNA in situ) PMID:21267068
- Tns3 (tensin 3): (TS23, RNA in situ) PMID:21267068

Structure: interdigital region between hindlimb digits 1 and 2 mesenchyme
Identifier: EMAPA:17478
Parent terms: is a hindlimb interdigital region mesenchyme; part of interdigital region between hindlimb digits 1 and 2
